# cuticle

Organism: Drosophila melanogaster
Source: Alliance of Genome Resources curated wild-type expression

The outer non-living layer of the integumentary system that is secreted by the underlying epidermis.

Genes expressed here (6):
- obst-E (obstructor-E): (first instar larval stage, in situ reporter) PMID:25294943
- salm (spalt major): (embryonic stage 15, RNA in situ) PMID:16453821; (embryonic stage 16, RNA in situ) PMID:16453821; 3 more
- pnr (pannier): (adult stage, in situ reporter) PMID:8824191; (pupal stage, in situ reporter) PMID:8824191
- y (yellow): (adult stage, immunohistochemistry) PMID:1879614
- en (engrailed): (third instar larval stage, in situ reporter) PMID:7796812
- mir-8 (mir-8 stem loop): (third instar larval stage, northern) PMID:20005803; (third instar larval stage, in situ reporter) PMID:20005803

Further genes annotated to more specific terms (100):
ac, Alp1, Amph, aos, arm, bib, bs, caps, ChAT, corto, Crys, cuc, cv, cv-2, cv-c, cyr, Delta, Desi, Dll, dpp, dpr1, dpy, ds, dsx, dsx-c73A,
dyl, e, E(spl)m2-BFM, E(spl)malpha-BFM, E(spl)mbeta-HLH, ems, esg, Fkbp12, for, Gr28a, Gr28b, hlk, Hn, hry, js, Kal1, klu, kni, knrl, krz, l(2)00629, l(3)E8-3-54, l(3)j6B4, LanB1, lectin-37Da,
lectin-37Db, Lectin-galC1, Lpt, m, Mad, mas, mey, Mkp3, mod, Mp, Msr-110, mwh, nan, neo, neur, nocte, nrm, Obp19d, Oct-TyrR, ovo, Pax, per, Pka-C1, plx, Psn,
retinin, rho, rl, rtv, sc, Scr, sha, shg, shot, smid, sqz, sr, tay, Ten-m, Thor, Tom, trh, trp, tsh, Ttd14, tyn, usp, vvl, wg, zye

Identifier: FBbt:00004970
Parent terms: is a acellular anatomical structure; part of integumentary system
Child terms with annotated genes: embryonic/larval cuticle (30); pupal cuticle (2); adult cuticle (4); cuticular specialization (79); cuticle layer (2)
